reflex epilepsy
Drosophila melanogaster, Alliance of Genome Resources disease annotations

A variable age at onset electroclinical syndrome that is consistently induced by identifiable and objective-specific triggers, which may be an afferent stimulus or by the patient's own activity.

Identifier: DOID:2548
Synonyms: AGS; cursive epilepsy; Cursive Reflex Epilepsy (Running); Decision Making Reflex Epilepsy; eating-induced epilepsies; Eating Induced Epilepsy
Parent terms: is a variable age at onset electroclinical syndrome
Child terms with annotated genes: photosensitive epilepsy (1)
Evidence codes: IEA electronic annotation

Associated genes (3):
- Gabat (gamma-aminobutyric acid transaminase): implicated via orthology, IEA based on Abat (Rno)
- nan (nanchung): implicated via orthology, IEA based on Trpv1 (Rno)
- Irk3 (Inwardly rectifying potassium channel 3): marker via orthology, IEA based on Kcnj10 (Rno)

Further genes annotated to more specific terms (1):
Cpes
